microRNA set: NONHSAG011651
Species: Homo sapiens
Database: miEAA, NPInter precursor

microRNAs (2):
- hsa-mir-196a-2
- hsa-mir-98
